microRNA set: antibacterial humoral response (GO:0019731)
Species: Mus musculus
Database: miEAA, GO Annotations indirect mature

microRNAs (63):
- mmu-miR-329-3p
- mmu-miR-466c-5p
- mmu-miR-568
- mmu-miR-466m-5p
- mmu-miR-466p-3p
- mmu-miR-292a-5p
- mmu-miR-544-3p
- mmu-miR-669m-3p
- mmu-miR-1192
- mmu-miR-466a-3p
- mmu-miR-200b-3p
- mmu-miR-466b-5p
- mmu-miR-466d-3p
- mmu-miR-876-5p
- mmu-miR-466e-3p
- mmu-miR-1b-5p
- mmu-miR-495-3p
- mmu-miR-466m-3p
- mmu-miR-3473c
- mmu-miR-466b-3p
- mmu-miR-20a-5p
- mmu-miR-466o-3p
- mmu-miR-669f-3p
- mmu-miR-466i-5p
- mmu-miR-290a-5p
- mmu-miR-208a-5p
- mmu-miR-16-5p
- mmu-miR-122-5p
- mmu-miR-362-3p
- mmu-miR-106a-5p
- mmu-miR-1952
- mmu-miR-669g
- mmu-miR-297b-3p
- mmu-miR-135a-5p
- mmu-miR-466k
- mmu-miR-541-5p
- mmu-miR-669m-5p
- mmu-miR-466n-5p
- mmu-miR-203-3p
- mmu-miR-15a-5p
- mmu-miR-466o-5p
- mmu-miR-466h-5p
- mmu-miR-466f-5p
- mmu-miR-882
- mmu-miR-466f
- mmu-miR-185-5p
- mmu-miR-741-3p
- mmu-miR-33-5p
- mmu-miR-466i-3p
- mmu-miR-1942
- mmu-miR-466n-3p
- mmu-miR-467g
- mmu-miR-17-5p
- mmu-miR-466c-3p
- mmu-miR-3076-5p
- mmu-miR-466f-3p
- mmu-miR-3473a
- mmu-miR-694
- mmu-miR-466q
- mmu-miR-466d-5p
- mmu-miR-511-3p
- mmu-miR-466j
- mmu-miR-1904
